# cellular response to estrogen stimulus

Organism: Gallus gallus
Source: Gene Ontology annotations
Aspect: biological process
Evidence codes: IBA biological aspect of ancestor; IEA electronic annotation

Any process that results in a change in state or activity of a cell (in terms of movement, secretion, enzyme production, gene expression, etc.) as a result of stimulus by an estrogen, C18 steroid hormones that can stimulate the development of female sexual characteristics.

Genes annotated directly (1):
- ESR1 (estrogen receptor 1): involved in, IBA

Genes annotated directly: involved in, IEA (11):
AR, ARID5A, BCAS3, CDK12, CRHBP, OCSTAMP, RARA, SFR1, SFRP1, TRIM24, WBP2

Identifier: GO:0071391
Synonyms: cellular response to oestrogen stimulus
Parent terms: is a cellular response to hormone stimulus; is a response to estrogen
